Organism: Homo sapiens
Source: miEAA, MNDR precursor

microRNAs (19):
- hsa-mir-1180
- hsa-mir-1236
- hsa-mir-1247
- hsa-mir-1287
- hsa-mir-29a
- hsa-mir-511
- hsa-mir-545
- hsa-mir-582
- hsa-mir-589
- hsa-mir-600
- hsa-mir-611
- hsa-mir-619
- hsa-mir-627
- hsa-mir-635
- hsa-mir-641
- hsa-mir-654
- hsa-mir-662
- hsa-mir-769
- hsa-mir-935

microRNA set: Scleroderma localized
